Organism: Homo sapiens
Source: Harmonizome dataset CCLE Cell Line Proteomics
Set type: cell line
Association: gene-cell line associations by differential expression of genes across cell lines
Measurement: protein expression by mass spectrometry

Genes (314):
NMD3, RNF220, NDUFA2, TIPRL, ITGA4, BLTP3A, C14orf93, ARHGAP15, DGS2, ACAD8, TRIP6, WASHC3, ING2, MRPS18B, FAM32A, GGCX, AAMP, TNNC2, FAU, CACNA1A, ETS1, SRM, PLD3, PAX8, HIVEP2,
TFAP2A, GNAS, PPME1, ULK1, ATAD3A, AGO4, THBS2, RANBP3, SLIT1, PI3, NFATC3, FYB1, HMGB2, PLPBP, RPL29, CEP112, ATP6V1A, TIMM8B, RTF2, MAK16, FPGT, ANGEL2, ZWINT, IKZF2, GATM,
EIF5B, ACSS2, ABHD11, POLDIP2, PHKG2, TWF1, ZNF609, CAPNS1, BORCS6, NDUFV2, LETM1, SNRNP40, HAUS2, GFOD1, CFB, IFT70A, TIMM8A, TRIM38, METTL5, EIF4E, TMEM167B, BTRC, DNPEP, SKIC8, MBLAC2,
DPH7, HEXA, UBR5, RPL10, MEST, DHX29, HIRIP3, PAFAH1B2, ABCD1, PET117, EZR, MAD2L1BP, PRP4K, VAMP2, SECISBP2, SUPV3L1, MMP1, NFS1, CASP2, RBM26, SEPTIN11, MAPK9, SAP30BP, F2, BCL7A,
POLR2C, PEDS1, AP3M1, PAK3, BMP1, DDX12P, DPCD, EIF3L, IMMT, USP9X, SNTA1, FAM133B, PRDX2, KIRREL1, VKORC1L1, HLA-A, KRIT1, SEC16A, RTCA, DLST, MST1R, COQ10B, YIF1B, CDC25B, IQSEC1,
ACOT2, GNB3, PIP4K2A, PLGRKT, DFFA, ATL3, MAPRE2, SRSF6, MIMS2, PSMB9, DKK1, BCL10, FMR1, RDH14, THUMPD2, MRPS6, LPCAT1, DOCK10, SLC16A2, SMYD4, BCL2L2, MYL3, TGFBR2, PSMC6, CASC3,
FST, USP1, DCAF10, AP3S1, RPUSD3, SCHIP1, PRMT1, CELF2, GARS1, TCEA1, RALGAPA1, CTSF, L3HYPDH, PPP2R5C, MAGEA4, PCDHGC4, ATP23, GLRX, NUDT4, FILIP1L, ACD, MANSC1, JMJD7, NAB2, ZC3HAV1,
UPF3B, PNMA5, ATP7A, GCC1, ZNF830, LAS1L, SYNJ2, RANBP1, ERO1A, RPL14, CLCN5, ACBD7, INTS13, RPS6KA1, PDCD10, DGUOK, SQSTM1, CTHRC1, NCBP3, RNF40, PLEKHA4, TMEM179B, TSNAX, RBFA, DUSP12,
PSMG4, CAB39, MEAF6, GRSF1, FASTKD4, ZNF445, ARL14EP, GALK1, BAG6, OTX1, CEACAM1, DHX38, TP53I3, NPLOC4, EIF3J, NUS1P3, RALY, TSPO, FCRLA, EME1, PSMD3, CBR3, MTREX, GAB1, PRR11,
DESI1, SLC25A16, RPL7, MXRA7, RTEL1, CHCHD3, SKIL, FAM76B, IFT56, AKAP6, SERF2, GOLPH3L, RBPMS2, USP22, MANBAL, XIAP, NAA30, SLC23A2, RNF146, EIF2B3, CTR9, BST1, RPAP3, ESPN, TSC22D4,
IKZF3, TRAK2, CLTB, TMPO, ZDHHC3, CDV3, SNX2, P3H4, THOC2, VMA12, ASCC3, AGL, SERBP1, COPS5, GPI, POLD3, INAVA, ARHGAP30, IDI1, FRY, TRAF3, SLC39A14, ELF2, CYP2S1, TTC28,
CSTB, NOTCH1, RBMY1B, CGGBP1, MGMT, SLC6A2, SIPA1, DENND10, ZNF574, TAB2, PSRC1, LDAH, TOLLIP, ZNF516, CIRBP, AIF1, WIPF2, MDK, ADCY3, TUBA3C, LSM1, PPP2R5A, PRPF18, TRAPPC1, PARD6G,
IQSEC2, CHD1L, PCIF1, SESTD1, PGLS, ETHE1, ADGRF1, KDSR, BAX, CTSL, POLM, ZNF598, PTPN7, SMURF1

Gene list: TE4_OESOPHAGUS
Esophageal Squamous Cell Carcinoma cell line (Cancer Cell Line Encyclopedia)
Link: https://depmap.org/portal/cell_line/TE4_OESOPHAGUS
